Compound: Dexbrompheniramine
Species: Homo sapiens
Database: DSigDB
Evidence: text mining of abstracts

Genes named with it (124):
- ACKR5 (atypical chemokine receptor 5): PMID 24619133, 23455842, 23455842, 22445570, 20546525, 20933269
- HBB (hemoglobin subunit beta): PMID 21264059, 23142466, 24394533, 21974684, 21499423, 23682729
- BBS9 (Bardet-Biedl syndrome 9): PMID 20127912, 23285701, 21213155, 23781459, 20079499, 22365533
- CXCR1 (C-X-C motif chemokine receptor 1): PMID 22506902, 21344885, 24079395, 22718528, 21465098, 22963554
- CD4 (CD4 molecule): PMID 20109585, 21867534, 23492193, 24099989, 23806674, 24483117
- PAH (phenylalanine hydroxylase): PMID 23337354, 22014466, 22766698, 20804998, 21478643, 21913504
- NOC2L (NOC2 like nucleolar associated transcriptional repressor): PMID 22888804, 21240575, 22976925, 21207586, 24613541, 23052880
- RHO (rhodopsin): PMID 24056207, 22775555, 20053972, 20926815, 23221072, 23554132
- CEACAM3 (CEA cell adhesion molecule 3): PMID 20851594, 21645658, 24340065, 23739299, 21279241, 22884622
- LYZ (lysozyme): PMID 23906111, 24291017, 22097502, 19823947, 22891653, 21978381
- S100A1 (S100 calcium binding protein A1): PMID 20429842, 19552544, 20582185, 21154966, 20725987, 19782133
- VCL (vinculin): PMID 24825569, 23613168, 21619072, 20371302, 21664306, 22126191
- HMOX1 (heme oxygenase 1): PMID 21600248, 19943874, 19943874, 23987157, 22589053, 22589053
- CYLD (CYLD lysine 63 deubiquitinase): PMID 21451637, 21453925, 23759321, 22887797, 23035453, 22083732
- HPD (4-hydroxyphenylpyruvate dioxygenase): PMID 23560981, 22661013, 21538973, 24650198, 24157359, 22386794
- F9 (coagulation factor IX): PMID 21625697, 22197724, 21130586, 22415575, 23592300, 23202336
- NDUFA5 (NADH:ubiquinone oxidoreductase subunit A5): PMID 23104312, 22922011, 21359359, 20675468, 22879043, 23909369
- MMRN1 (multimerin 1): PMID 19697066, 23624276, 20537384, 22686483, 23747317, 23173684
- ATP1B1 (ATPase Na+/K+ transporting subunit beta 1): PMID 20663085, 22820190, 22046050, 24120555, 22956447, 24914466
- IL5 (interleukin 5): PMID 23902840, 22196524, 22580534, 24148899, 23306834
- TMED1 (transmembrane p24 trafficking protein 1): PMID 23786621, 23454300, 24114322, 21186395, 24952628
- DSG3 (desmoglein 3): PMID 21812323, 24111615, 22493167, 22251456, 20694975, 20931307
- FLT4 (fms related receptor tyrosine kinase 4): PMID 20434211, 20471413, 22625179, 21425945, 24861322, 24259351
- PRG4 (proteoglycan 4): PMID 20950811, 25028550, 20200218, 21327939, 21268241, 20924776
- TP53 (tumor protein p53): PMID 22103129, 20966084, 22682938, 22852354, 22532019, 24881456
- IRF6 (interferon regulatory factor 6): PMID 20587739, 25073569, 20929546, 20564967, 22363103, 24234846
- PYCARD (PYD and CARD domain containing): PMID 23592034, 21985106, 23752857, 23514754, 22111911
- CYP2B6 (cytochrome P450 family 2 subfamily B member 6): PMID 23589805, 23822112, 21240430, 21308129, 24320693, 23679834
- TNF (tumor necrosis factor): PMID 24788885, 19708075, 20176058, 20176058, 20541052, 24588227
- CYCS (cytochrome c, somatic): PMID 21382913, 20356210, 24577570, 21092973, 21209366, 23909369
- CASP3 (caspase 3): PMID 21223510, 22682938, 23747317, 21953905, 22532019, 21171652
- EGFR (epidermal growth factor receptor): PMID 20953733, 23273065, 20148858, 20935358, 24689036
- TAS2R62P (taste 2 receptor member 62, pseudogene): PMID 24157359, 20055497, 21166448, 22676433, 21706169, 23909369
- AWAT2 (acyl-CoA wax alcohol acyltransferase 2): PMID 23085563, 21800891, 21723601, 21076184, 22978264
- ABCA1 (ATP binding cassette subfamily A member 1): PMID 20348434, 21709104, 20537240, 24400117, 20427083, 19949798
- HDAC2 (histone deacetylase 2): PMID 24595367, 24595367, 21905265, 21905265, 22287608, 23360759
- CDCA7L (cell division cycle associated 7 like): PMID 20720229, 24126602, 23404116, 20599961, 22554836, 23557694
- ASRGL1 (asparaginase and isoaspartyl peptidase 1): PMID 23747323, 21863660, 21778110, 23790438, 21053275, 21267944
- CXXC1 (CXXC finger protein 1): PMID 19402137, 20162330, 20845489, 20666791, 20566055, 20566055
- KRT6B (keratin 6B): PMID 23142020, 24123688, 23492193, 20007860, 24689832, 23454300
- PDE4A (phosphodiesterase 4A): PMID 21726496, 21452764, 21695634, 20970435, 20444435, 20444435
- CSH1 (chorionic somatomammotropin hormone 1): PMID 23360205, 23876761, 21964251, 24595367, 20299628, 22138191
- MMP1 (matrix metallopeptidase 1): PMID 22734649, 22734649, 20715091, 20715091, 20933269
- CDT1 (chromatin licensing and DNA replication factor 1): PMID 24380373, 24380373, 22292789, 22606944, 22606944, 21381897
- TYRP1 (tyrosinase related protein 1): PMID 22372713, 21219867, 24853321, 24853321, 23360759, 23886380
- DSC2 (desmocollin 2): PMID 21452250, 20215041, 22340952, 24906726, 22775798, 23646799
- SLC22A3 (solute carrier family 22 member 3): PMID 24098972, 21171706, 24529627, 20726687, 23128236
- ROCK1 (Rho associated coiled-coil containing protein kinase 1): PMID 24922796, 25020695, 23613464, 19915157, 23173684, 21762982
- IL2 (interleukin 2): PMID 22732590, 22066405, 20483757, 22580534, 20303179, 22196881
- LNPEP (leucyl and cystinyl aminopeptidase): PMID 19562747, 20408165, 20055749, 21154343, 24856510, 24267084
- CSF2 (colony stimulating factor 2): PMID 21645356, 21334751, 24148899, 20924776, 23306834
- GLI2 (GLI family zinc finger 2): PMID 24995370, 21033423, 21344890, 20176058, 20448295, 22038771
- LDHA (lactate dehydrogenase A): PMID 22975949, 21401658, 22386858, 23957644, 21289408, 23173910
- TYR (tyrosinase): PMID 24947668, 22484949, 23107731, 22164018, 23621022, 24853321
- ADORA2B (adenosine A2b receptor): PMID 23430361, 23162088, 23461670, 23255667, 24488405
- DNER (delta/notch like EGF repeat containing): PMID 22112979, 21044785, 20627252, 21661736, 24169945
- CDSN (corneodesmosin): PMID 21542046, 21870849, 20355484, 24361563, 21786762, 22880844
- POLD4 (DNA polymerase delta 4, accessory subunit): PMID 22038771, 21801798, 21568272, 24705415, 24547961, 22829110
- GCG (glucagon): PMID 22683196, 22562537, 24262980, 20522245, 23738071, 20829521
- PPARG (peroxisome proliferator activated receptor gamma): PMID 24340065, 21630430, 24062164, 21435140, 23603614, 21053275
- INS (insulin): PMID 21190067, 20015506, 24619587, 21824384, 21457734, 22903603
- ADCY8 (adenylate cyclase 8): PMID 25073090, 20496301, 21763641, 20167287, 20940015
- ALB (albumin): PMID 22769867, 22612655, 23254780, 22976925, 22128012, 23483526
- IL6 (interleukin 6): PMID 24720974, 24720974, 23643867, 24292270, 23708212, 21273029
- HLP (hyperkeratosis lenticularis perstans): PMID 24671884, 19909766, 22662286, 22606944, 24160757, 24910189
- POTEF (POTE ankyrin domain family member F): PMID 23919741, 22975951, 24577943, 22072970, 21971965, 21664306
- FN1 (fibronectin 1): PMID 24459968, 23298583, 24404060, 24339848, 22300744, 22296887
- TNPO1 (transportin 1): PMID 22104214, 21538395, 22771063, 23429189, 24447925
- SLC25A16 (solute carrier family 25 member 16): PMID 20226931, 19854448, 21417363, 20159037, 20146493, 21925599
- CYP2C8 (cytochrome P450 family 2 subfamily C member 8): PMID 21892200, 21424721, 22807108, 22258279, 20117323, 23215698
- SARS2 (seryl-tRNA synthetase 2, mitochondrial): PMID 21738915, 19994858, 23451855, 23476921, 21161974, 22071599
- PLXNA3 (plexin A3): PMID 24643463, 22149858, 23062978, 22807108, 24929244, 21230081
- HTR4 (5-hydroxytryptamine receptor 4): PMID 24123186, 24123186, 24123186, 24123186, 23801570, 20055497
- ARCN1 (archain 1 coat protein complex I subunit delta): PMID 24222706, 23373027, 23596881, 20299628, 22138191, 24638528
- ATR (ATR checkpoint kinase): PMID 22390169, 21168144, 23163576, 22676290, 23210911, 21699085
- VEGFA (vascular endothelial growth factor A): PMID 23913753, 24858995, 22661013, 24485792, 24062164, 24062164
- PHETA1 (PH domain containing endocytic trafficking adaptor 1): PMID 24735165, 22383391, 23626857, 24962395, 20433738, 22948602
- CEACAM1 (CEA cell adhesion molecule 1): PMID 22871341, 22307998, 22517665, 21863660, 20162330, 20510445
- TBX1 (T-box transcription factor 1): PMID 23261333, 22104278, 20379532, 23646799, 22530612, 22738226
- ALDH7A1 (aldehyde dehydrogenase 7 family member A1): PMID 20136387, 23091500, 21452764, 21494151, 22138191, 20859794
- APP (amyloid beta precursor protein): PMID 23011729, 20182037, 22789069, 20929546, 22111911
- CYREN (cell cycle regulator of NHEJ): PMID 20828959, 23353088, 24815356, 21413177, 21530678, 22476333
- IL4 (interleukin 4): PMID 20003054, 23902840, 21835463, 22066405, 22580534, 23598427
- CCL3 (C-C motif chemokine ligand 3): PMID 22699278, 23079041, 25014081, 22455480, 23455842, 20378001
- MMP9 (matrix metallopeptidase 9): PMID 22116393, 23264051, 22287608, 20933269, 22546485
- GTF2A1L (general transcription factor IIA subunit 1 like): PMID 23454055, 24502623, 23229843, 21936570, 24696851, 20151693
- PVALB (parvalbumin): PMID 22571333, 24144259, 23079044, 21431240, 20171320, 21308129
- MMP2 (matrix metallopeptidase 2): PMID 20537384, 20715091, 20715091, 22287608, 21762982, 20933269
- PRDX2 (peroxiredoxin 2): PMID 21709335, 23259866, 24595367, 24113383, 19960337, 21871537
- F3 (coagulation factor III, tissue factor): PMID 22624460, 22829881, 23204307, 22337626, 20636265, 20636265
- GCK (glucokinase): PMID 22961607, 23953202, 24400117, 20959907, 23451820, 23451820
- IGKV2D-29 (immunoglobulin kappa variable 2D-29): PMID 21541818, 22423036, 23557694, 23857459, 20614853, 23461670
- ROS1 (ROS proto-oncogene 1, receptor tyrosine kinase): PMID 22839702, 22306516, 23319875, 24108393, 20876635, 21171652
- CCN2 (cellular communication network factor 2): PMID 21925146, 21925146, 21925146, 23173684, 23727052
- RUNX2 (RUNX family transcription factor 2): PMID 20685420, 23126771, 20949543, 23929276, 20162231, 24650361
- ACE (angiotensin I converting enzyme): PMID 24647976, 23344981, 23239696, 21912486, 22078863, 24452761
- MARCO (macrophage receptor with collagenous structure): PMID 23159881, 22209804, 23963510, 19897561, 24431111
- BCL2 (BCL2 apoptosis regulator): PMID 20966084, 20408878, 22532019, 21265562, 22981449
- EDN1 (endothelin 1): PMID 23987157, 20559433, 20559433, 19915157, 19915157
- IL3 (interleukin 3): PMID 20539280, 21766341, 21327939, 23596881, 24148899, 20148858
- MPO (myeloperoxidase): PMID 24588870, 24292270, 23026778, 19569213, 22071908
- CFB (complement factor B): PMID 23072325, 24056955, 23617929, 24458912, 23983140, 24737394
- SLC7A1 (solute carrier family 7 member 1): PMID 21786762, 20560658, 24372511, 20655097, 21699085, 21497197
- CSPG4 (chondroitin sulfate proteoglycan 4): PMID 24462469, 23294867, 24099988, 23379610, 21273264, 25016647
- IL13 (interleukin 13): PMID 23165381, 24613102, 21636963, 22196524, 19669108, 23306834
- TRAPPC9 (trafficking protein particle complex subunit 9): PMID 24388100, 22028066, 21334751, 20872613, 23085687, 22084919
- TWNK (twinkle mtDNA helicase): PMID 22390193, 22517665, 21590849, 22250203, 20171850, 23171241
- AFF1 (ALF transcription elongation factor 1): PMID 20439106, 20143795, 22911663, 20022331, 23871284, 21238968
- PRSS3 (serine protease 3): PMID 22306516, 20583815, 19718698, 23612962, 20055959, 20408878
- VTN (vitronectin): PMID 22034857, 22475565, 24641164, 21171706, 20726687, 20672308
- SLA (Src like adaptor): PMID 20004015, 21636130, 23123301, 21352958, 25057487
- ATP8A2 (ATPase phospholipid transporting 8A2): PMID 23258540, 24521885, 20144890, 22237252, 23202336, 20170625
- OPTN (optineurin): PMID 21619910, 21352086, 20569420, 24292270, 23708212, 23274767
- KSR1 (kinase suppressor of ras 1): PMID 22941478, 21468910, 21316197, 24493973, 21478643
- FGF13 (fibroblast growth factor 13): PMID 20029967, 22285427, 23422564, 22126191, 21820736, 21820736
- SLC25A20 (solute carrier family 25 member 20): PMID 21877538, 25073090, 24738351, 21442901, 20795476, 24898697
- WDTC1 (WD and tetratricopeptide repeats 1): PMID 21897093, 20211488, 22956447, 19897460, 24705415
- CDH2 (cadherin 2): PMID 21993233, 20959086, 22386794, 22386794, 23624276, 22085924
- IL10 (interleukin 10): PMID 22247154, 21345489, 24898697, 24873156, 24550671, 24971305
- CD8A (CD8 subunit alpha): PMID 23643867, 24099989, 23806674, 24483117, 23454300, 22196881
- PDE1B (phosphodiesterase 1B): PMID 21452764, 21695634, 21494151, 21494151, 21273672, 21565204
- DDR2 (discoidin domain receptor tyrosine kinase 2): PMID 21434976, 21191261, 22310165, 22362840, 23624175, 21406348
- USO1 (USO1 vesicle transport factor): PMID 23639401, 22605483, 24123461, 22318841, 23646799, 22489021
- CYGB (cytoglobin): PMID 21424721, 20117323, 20176620, 24260728, 23286489, 21308129
